microRNA set: myotube cell development (GO:0014904)
Species: Rattus norvegicus
Database: miEAA, GO Annotations indirect mature

microRNAs (3):
rno-miR-320-3p, rno-miR-1-3p, rno-miR-206-3p
